# syndromic X-linked intellectual disability 5

Organism: Danio rerio
Source: Alliance of Genome Resources disease annotations
Evidence codes: IEA electronic annotation

A syndromic X-linked intellectual disability characterized by intellectual disability and variable features including choreoathetosis, hydrocephalus, Dandy-Walker malformation, seizures, and iron or calcium deposition in the brain that has material basis in mutation in the AP1S2 gene on chromosome Xp22.

Associated genes (2):
- zgc:162858 (zgc:162858): implicated via orthology, IEA based on AP1S2 (Hsa), Ap1s2 (Mmu)
- ap1s2 (adaptor related protein complex 1 subunit sigma 2): implicated via orthology, IEA based on AP1S2 (Hsa), Ap1s2 (Mmu)

Identifier: DOID:0060800
Synonyms: Dandy-Walker malformation with mental retardation, basal ganglia disease, and seizures; Fried syndrome; mental retardation, X-linked 59; mental retardation, X-linked syndromic 21; mental retardation, X-linked syndromic 5; mental retardation, X-linked syndromic, Fried type
Parent terms: is a syndromic X-linked intellectual disability; is a X-linked recessive disease; is a visual epilepsy; is a Dandy-Walker syndrome; is a basal ganglia disease
